FoxO family signaling
Homo sapiens, Harmonizome dataset PID Pathways

Link: http://public.ndexbio.org/#/network/d06dbbda-6192-11e5-8ac5-06603eb7f303
Set type: pathway
Association: protein-pathway associations from curated pathways
Measurement: association by literature curation

Genes (48):
- AKT1 (AKT serine/threonine kinase 1)
- BCL2L11 (BCL2 like 11)
- BCL6 (BCL6 transcription repressor)
- CAT (catalase)
- CCNB1 (cyclin B1)
- CDK2 (cyclin dependent kinase 2)
- CDKN1B (cyclin dependent kinase inhibitor 1B)
- CHUK (component of inhibitor of nuclear factor kappa B kinase complex)
- CREBBP (CREB binding lysine acetyltransferase)
- CSNK1A1 (casein kinase 1 alpha 1)
- CSNK1D (casein kinase 1 delta)
- CSNK1G1 (casein kinase 1 gamma 1)
- CSNK1G2 (casein kinase 1 gamma 2)
- CSNK1G3 (casein kinase 1 gamma 3)
- CTNNB1 (catenin beta 1)
- EP300 (EP300 lysine acetyltransferase)
- FASLG (Fas ligand)
- FBXO32 (F-box protein 32)
- FOXO1 (forkhead box O1)
- FOXO3 (forkhead box O3)
- FOXO4 (forkhead box O4)
- G6PC1 (glucose-6-phosphatase catalytic subunit 1)
- GADD45A (growth arrest and DNA damage inducible alpha)
- IKBKB (inhibitor of nuclear factor kappa B kinase subunit beta)
- KAT2B (lysine acetyltransferase 2B)
- MAPK10 (mitogen-activated protein kinase 10)
- MAPK8 (mitogen-activated protein kinase 8)
- MAPK9 (mitogen-activated protein kinase 9)
- MST1 (macrophage stimulating 1)
- PLK1 (polo like kinase 1)
- RALA (RAS like proto-oncogene A)
- RALB (RAS like proto-oncogene B)
- RAN (RAN, member RAS oncogene family)
- RBL2 (RB transcriptional corepressor like 2)
- SFN (stratifin)
- SGK1 (serum/glucocorticoid regulated kinase 1)
- SIRT1 (sirtuin 1)
- SKP2 (S-phase kinase associated protein 2)
- SOD2 (superoxide dismutase 2)
- USP7 (ubiquitin specific peptidase 7)
- XPO1 (exportin 1)
- YWHAB (tyrosine 3-monooxygenase/tryptophan 5-monooxygenase activation protein beta)
- YWHAE (tyrosine 3-monooxygenase/tryptophan 5-monooxygenase activation protein epsilon)
- YWHAG (tyrosine 3-monooxygenase/tryptophan 5-monooxygenase activation protein gamma)
- YWHAH (tyrosine 3-monooxygenase/tryptophan 5-monooxygenase activation protein eta)
- YWHAQ (tyrosine 3-monooxygenase/tryptophan 5-monooxygenase activation protein theta)
- YWHAZ (tyrosine 3-monooxygenase/tryptophan 5-monooxygenase activation protein zeta)
- ZFAND5 (zinc finger AN1-type containing 5)
